Relations of Homo sapiens MAPK8 in curated interaction databases, through Pathway Commons

MAPK8 interacts with AIMP1 (BioGRID) [PMID 20510162]; AKT1 (BioGRID/HPRD) [PMID 16888650, 20186153]; ALDH9A1 (BioGRID) [PMID 35831314]; ANKRD28 (IntAct/BioGRID) [PMID 31980649]; ANXA7 (BioGRID) [PMID 26496610]; APBB1 (IntAct/DIP) [PMID 19234442]; APBB2 (BioGRID) [PMID 17567906]; APLP2 (BioGRID) [PMID 12917434]; APP (BioGRID) [PMID 12917434, 21832049]; ARHGDIA (BioGRID) [PMID 15659383]; ATE1 (IntAct/BioGRID) [PMID 26186194, 28514442, 33961781]; ATF2 (BIND/IntAct/BioGRID/HPRD) [PMID 7535770, 7737130, 8654373, 9162092, 9207092, 9399639 and 12 more]; ATF7 (BioGRID) [PMID 11566021]; ATM (BioGRID) [PMID 12562765]; BAD (IntAct/BioGRID/HPRD) [PMID 14967141, 23397142]; BAK1 (BioGRID) [PMID 19910452]; BANP (BioGRID) [PMID 28617439]; BAX (BioGRID) [PMID 19910452]; BCAR1 (BioGRID) [PMID 11432831]; BCL2 (IntAct/BioGRID/HPRD) [PMID 10567572, 15733859]; BCL2L1 (IntAct/BioGRID/HPRD) [PMID 15733859, 22617334, 25241761]; BCL2L11 (BioGRID/HPRD) [PMID 12591950]; BCL7A (IntAct/BioGRID) [PMID 26496610]; BID (BioGRID) [PMID 15659383]; BLMH (IntAct/BioGRID) [PMID 26496610].
MAPK8 interacts with BMF (BioGRID/HPRD) [PMID 12591950]; BMPR2 (IntAct/BioGRID) [PMID 21900206]; BNIP5 (BioGRID) [PMID 33961781]; C3orf18 (BioGRID) [PMID 33961781]; CAMP (IntAct/BioGRID) [PMID 21988832]; CASP10 (BioGRID) [PMID 15659383]; CASP3 (BioGRID) [PMID 12821118]; CASP8 (BioGRID) [PMID 15659383]; CBL (IntAct/BioGRID) [PMID 11944898, 16982329]; CCDC50 (BioGRID) [PMID 33277610]; CCDC88C (IntAct/BioGRID) [PMID 21900206]; CCT2 (IntAct/BioGRID) [PMID 25852190]; CCT3 (IntAct/BioGRID) [PMID 25852190]; CCT4 (IntAct/BioGRID) [PMID 25852190]; CCT6A (IntAct/BioGRID) [PMID 25852190]; CCT8 (IntAct/BioGRID) [PMID 25852190]; CDC42 (IntAct/BioGRID) [PMID 25241761, 25284480]; CDK19 (IntAct/BioGRID) [PMID 32707033]; CDKN1A (BioGRID/HPRD) [PMID 12058028, 20102411]; CDKN1B (BioGRID) [PMID 12963725]; CDKN2A (BIND/BioGRID) [PMID 16007099]; CDKN2C (BioGRID) [PMID 16007099]; CEBPA (BioGRID) [PMID 16983342]; CIAO2A (BioGRID) [PMID 33961781]; CLDN6 (IntAct) [PMID 36935496].
MAPK8 interacts with COG2 (IntAct/BioGRID) [PMID 26496610]; COPS2 (HPRD) [PMID 10585392]; CRK (IntAct/BioGRID/HPRD) [PMID 11432831, 16982329, 25241761]; CRKL (IntAct) [PMID 16982329]; CRTC3 (IntAct/BioGRID) [PMID 26496610]; CSNK2A2 (IntAct/BioGRID) [PMID 26496610]; CTBP2 (BioGRID) [PMID 30585266]; CTNNB1 (BioGRID) [PMID 19667122]; CTSC (IntAct/BioGRID) [PMID 26496610]; CYB5B (BioGRID) [PMID 36736316]; DAB2 (IntAct) [PMID 15894542]; DCP1A (BioGRID) [PMID 19910486]; DDB1 (IntAct) [PMID 31585087]; DHRS2 (HPRD) [PMID 11279232]; DUSP1 (BioGRID/HPRD) [PMID 11278799, 28675297]; DUSP10 (BIND/IntAct/BioGRID/HPRD) [PMID 10391943, 16166642, 28675297, 32296183]; DUSP16 (IntAct/BioGRID/HPRD) [PMID 11489891, 27432908, 28675297, 32296183, 33961781]; DUSP22 (HPRD) [PMID 12138158]; DUSP4 (IntAct/BioGRID/HPRD) [PMID 11387337, 16038800, 19843478, 28675297]; DUSP7 (HPRD) [PMID 9788880]; DUSP8 (IntAct/BioGRID) [PMID 21900206, 26186194, 27432908, 27880917, 28514442, 33961781]; EEF1AKMT3 (BioGRID) [PMID 33961781]; EEF2K (HPRD) [PMID 12171600]; EGFR (IntAct/BioGRID) [PMID 24658140, 25402006, 31980649]; ELK1 (BIND/BioGRID/HPRD) [PMID 8586671, 8654373, 8846788, 9020136, 9235954, 17875713].
MAPK8 interacts with ELK3 (HPRD) [PMID 11042694]; ELK4 (BIND/BioGRID) [PMID 9020136]; ELP1 (BioGRID/HPRD) [PMID 12058026]; EP300 (BioGRID) [PMID 11278389]; ETV1 (BioGRID) [PMID 11551945]; EZR (BioGRID) [PMID 15659383]; FADD (BioGRID) [PMID 15659383]; FAM110D (BioGRID) [PMID 33961781]; FAM193B (IntAct/BioGRID) [PMID 21900206]; FAS (IntAct/BioGRID) [PMID 15659383, 25241761]; FASLG (IntAct/BioGRID) [PMID 15659383, 25241761]; FERMT1 (BioGRID) [PMID 35831314]; FLNB (IntAct/BioGRID) [PMID 19270716]; FZR1 (BioGRID) [PMID 20581839]; GANAB (IntAct/BioGRID) [PMID 21988832]; GARS1 (IntAct/BioGRID) [PMID 21988832]; GEMIN5 (BioGRID) [PMID 17541429]; GFPT1 (IntAct/BioGRID) [PMID 21988832]; GORASP2 (BioGRID) [PMID 11408587]; GRM4 (IntAct) [PMID 31585087]; GSTM3 (BioGRID) [PMID 33961781]; GSTP1 (IntAct/BioGRID/HPRD) [PMID 11279197, 12646564, 16636664, 25241761, 26429914, 35027562]; GUCY1A1 (IntAct/BioGRID) [PMID 21988832]; H2AC18 (BioGRID) [PMID 26496610]; H2AC19 (BioGRID) [PMID 26496610].
MAPK8 interacts with H2AC20 (IntAct) [PMID 26496610]; H2AX (IntAct/DIP/BioGRID) [PMID 17145805, 19234442, 20512932]; HDAC1 (BioGRID) [PMID 16611996]; HDAC9 (BioGRID) [PMID 16611996]; HIVEP1 (BioGRID) [PMID 21988832]; HLA-A (IntAct) [PMID 34591642]; HNF4A (IntAct) [PMID 15550563]; HRAS (DIP/HPRD) [PMID 8137421]; HSD17B4 (IntAct/BioGRID) [PMID 21988832]; HSF1 (IntAct/DIP/BioGRID/HPRD) [PMID 10747973, 27043084]; HSF4 (HPRD) [PMID 16581800]; HSP90AA1 (BioGRID) [PMID 17891170]; HSPA8 (IntAct/BioGRID) [PMID 21900206]; ID2 (BioGRID) [PMID 21988832]; IL18BP (HPRD) [PMID 10713157]; IL27RA (HPRD) [PMID 12734330]; IRAK1 (HPRD) [PMID 1224229310346818]; IRF3 (BioGRID) [PMID 19153595]; IRS1 (BioGRID/HPRD) [PMID 10722755, 11606564, 12417588]; ITCH (BioGRID) [PMID 16446428]; JDP2 (HPRD) [PMID 12225289]; JKAMP (BioGRID/HPRD) [PMID 16166642]; JUN (BIND/IntAct/DIP/BioGRID/HPRD) [PMID 7527398, 8001819, 8137421, 8586671, 8621542, 8654373 and 78 more]; JUNB (BioGRID/HPRD) [PMID 9405416]; JUND (BioGRID/HPRD) [PMID 12052834, 16264271].
MAPK8 interacts with KCNAB3 (IntAct/BioGRID) [PMID 26186194, 28514442, 33961781]; KCNJ15 (IntAct) [PMID 31585087]; KRT8 (BioGRID/HPRD) [PMID 11781324, 11788583]; LAMP3 (IntAct/BioGRID) [PMID 28514442, 33961781]; LRRK2 (IntAct) [PMID 20173330]; LSM14A (IntAct/BioGRID) [PMID 32707033]; MAP1B (HPRD) [PMID 12689591]; MAP2K1 (BioGRID) [PMID 16533805]; MAP2K2 (BioGRID) [PMID 16533805]; MAP2K4 (BIND/IntAct/BioGRID/HPRD) [PMID 9162092, 9661668, 9808624, 10713157, 11279118, 11707464 and 10 more]; MAP2K7 (BIND/IntAct/BioGRID/HPRD) [PMID 9207092, 10506143, 10713157, 12659851, 12821118, 13130464 and 9 more]; MAP3K1 (IntAct/BioGRID) [PMID 9405400, 12228228, 14500727, 15299005, 21152872, 25241761]; MAP3K11 (IntAct) [PMID 25284480]; MAP3K2 (BioGRID) [PMID 10713157]; MAP3K4 (IntAct/BioGRID) [PMID 21152872, 26496610]; MAP3K7 (IntAct/BioGRID/HPRD) [PMID 11865055, 17709393, 18286207]; MAPK1 (IntAct/HPRD) [PMID 15778365, 16038800, 16888650]; MAPK14 (IntAct/BioGRID/HPRD) [PMID 15778365, 16038800, 16888650, 18586681]; MAPK3 (HPRD) [PMID 15778365]; MAPK8IP1 (IntAct/BioGRID/HPRD) [PMID 9733513, 11700324, 15998799, 16343492, 16533805, 16840345 and 3 more]; MAPK8IP2 (HPRD) [PMID 10756100]; MAPK8IP3 (BioGRID/HPRD) [PMID 10523642, 10629060, 16141199]; MAPK9 (IntAct/BioGRID/HPRD) [PMID 14504284, 23602568, 25284480, 26186194, 28514442, 33961781 and 1 more]; MAPKAP1 (BioGRID) [PMID 15722200]; MAPKBP1 (HPRD) [PMID 10471813].
MAPK8 interacts with MAPT (BioGRID) [PMID 9199504, 15228592]; MARK2 (IntAct) [PMID 31585087]; MBP (BioGRID) [PMID 10978313]; METTL3 (BioGRID) [PMID 33217317]; MKNK2 (IntAct/BioGRID) [PMID 21988832]; MRPL14 (IntAct/BioGRID) [PMID 32707033]; MRPL2 (IntAct/BioGRID) [PMID 32707033]; MSN (BioGRID) [PMID 15659383]; MTOR (DIP/BioGRID) [PMID 22493283, 27043084]; MYC (BioGRID/HPRD) [PMID 10551811]; MYL9 (HPRD) [PMID 12391307]; NCOA3 (BioGRID) [PMID 15383283]; NEK4 (IntAct/BioGRID) [PMID 25798074]; NFATC2 (BioGRID) [PMID 15184502]; NFATC3 (BioGRID) [PMID 17875713]; NFATC4 (BioGRID) [PMID 17875713]; NFE2 (BioGRID) [PMID 19966288]; NFE2L2 (BioGRID) [PMID 24704364, 31945188]; NKAPD1 (IntAct/BioGRID) [PMID 21988832]; NR3C1 (HPRD) [PMID 12351702, 16888650]; NR4A1 (BioGRID) [PMID 14612408, 17023523]; NUP98 (IntAct/BioGRID) [PMID 25852190]; PAX2 (BioGRID/HPRD) [PMID 11700324]; PDPK1 (BioGRID) [PMID 10357815]; PHKG2 (BioGRID) [PMID 35271311].
MAPK8 interacts with PHLPP1 (IntAct/BioGRID) [PMID 26496610]; PIAS2 (BioGRID) [PMID 19815509]; PIK3R1 (IntAct/HPRD) [PMID 7642542, 16982329, 25284480]; PITRM1 (BioGRID) [PMID 35831314]; PKMYT1 (BioGRID) [PMID 19204086]; PLBD1 (BioGRID) [PMID 33961781]; PNRC1 (IntAct/BioGRID) [PMID 21900206]; PPARG (HPRD) [PMID 9030579]; PPM1B (BioGRID) [PMID 26344197]; PRKD1 (BioGRID/HPRD) [PMID 11948398]; PRKDC (BioGRID/HPRD) [PMID 11749722]; PRKN (BioGRID) [PMID 35509820]; PRPF4 (IntAct/BioGRID) [PMID 32707033]; PRPSAP1 (IntAct/BioGRID) [PMID 31980649]; PRR3 (IntAct/BioGRID) [PMID 26496610]; PSG11 (BioGRID) [PMID 33961781]; PSMD2 (IntAct/BioGRID) [PMID 26496610]; PTGES3 (IntAct/BioGRID) [PMID 32707033]; PTK2 (BioGRID) [PMID 16141199]; PXN (IntAct/BioGRID/HPRD) [PMID 12853963, 23397142, 30120307]; QKI (BioGRID) [PMID 33961781]; RAB8A (IntAct) [PMID 32227113]; RABL3 (IntAct/BioGRID) [PMID 26496610]; RAC1 (IntAct) [PMID 25284480]; RACK1 (BIND) [PMID 16061178].
MAPK8 interacts with RAD18 (BioGRID) [PMID 22456510]; RAF1 (IntAct/BioGRID) [PMID 21988832]; RASSF1 (HPRD) [PMID 16810318]; RB1 (BioGRID) [PMID 11566021]; RBM15 (IntAct/BioGRID) [PMID 21900206]; REL (BIND/BioGRID/HPRD) [PMID 8621542]; RET (HPRD) [PMID 16153436]; RFXANK (BioGRID) [PMID 33961781]; RHOA (IntAct/BioGRID) [PMID 15659383, 25241761]; RIPK1 (HPRD) [PMID 15199146]; RPLP2 (IntAct/BioGRID) [PMID 21988832]; RPS27A (IntAct) [PMID 31585087]; RPS6KB1 (IntAct/BioGRID) [PMID 21988832, 23816567]; RPTOR (IntAct/DIP/BioGRID) [PMID 22493283, 27043084]; RSL24D1 (BioGRID) [PMID 36736316]; RUVBL1 (IntAct/BioGRID) [PMID 31980649]; SCAND1 (IntAct/BioGRID) [PMID 21900206]; SCOC (BioGRID) [PMID 21988832]; SERPINB3 (BioGRID) [PMID 16549498]; SERPINB4 (BioGRID) [PMID 16549498]; SF1 (IntAct/BioGRID) [PMID 26496610]; SH3BP5 (BIND/BioGRID/HPRD) [PMID 12167088]; SH3RF1 (HPRD) [PMID 14504284]; SH3RF3 (BioGRID) [PMID 32427938]; SHC1 (HPRD) [PMID 15688026].
MAPK8 interacts with SIRT1 (BioGRID) [PMID 20027304]; SMAD2 (HPRD) [PMID 15326485]; SMAD3 (IntAct/BioGRID/HPRD) [PMID 10601313, 25241761]; SNCA (BioGRID) [PMID 12121974]; SNCG (BioGRID/HPRD) [PMID 12121974]; SP1 (BioGRID) [PMID 19245816, 25398907]; SPAG9 (BioGRID) [PMID 12391307]; SPANXN4 (BioGRID) [PMID 33961781]; SPI1 (BioGRID) [PMID 8632909]; SPIB (BioGRID/HPRD) [PMID 8632909]; SRC (HPRD) [PMID 16888650]; SSU72 (BioGRID) [PMID 21988832]; STAB2 (BioGRID) [PMID 18387958]; STAT3 (BioGRID/HPRD) [PMID 10521505, 11350938, 12562765, 15979846]; STK11IP (IntAct/BioGRID) [PMID 26496610]; SUN2 (IntAct/BioGRID) [PMID 25852190]; TAB1 (IntAct/HPRD) [PMID 18286207]; TAF10 (BIND) [PMID 15141161]; TAF1D (IntAct/BioGRID) [PMID 26496610]; TCP1 (IntAct/BioGRID) [PMID 25852190]; TFCP2 (BioGRID) [PMID 15857981]; TJP2 (IntAct/BioGRID) [PMID 26496610]; TKT (IntAct/BioGRID) [PMID 25852190, 32707033]; TNFRSF10B (BioGRID) [PMID 15659383]; TNFRSF1A (BioGRID) [PMID 15659383].
MAPK8 interacts with TNFSF11 (HPRD) [PMID 9396779]; TP53 (BIND/BioGRID/HPRD) [PMID 9393873, 9724739, 9732264, 11108663, 12514174, 15538975 and 4 more]; TP73 (HPRD) [PMID 15483136]; TRAF2 (BioGRID/HPRD) [PMID 9692890, 15199146]; TRAF6 (HPRD) [PMID 10346818]; TUBB2B (BioGRID) [PMID 36736316]; UBA52 (IntAct) [PMID 31585087]; UBB (IntAct) [PMID 31585087]; UBC (IntAct) [PMID 31585087]; UBXN6 (BioGRID) [PMID 33961781]; USP14 (BioGRID) [PMID 36693850]; USP32 (BioGRID) [PMID 33961781]; VANGL2 (BioGRID) [PMID 26754771]; VRK2 (IntAct/BioGRID/HPRD) [PMID 18286207]; WDCP (IntAct/BioGRID) [PMID 26496610]; WDR62 (IntAct/BioGRID) [PMID 19910486, 26186194, 28514442, 32707033, 33961781, 35271311]; WWOX (BioGRID/HPRD) [PMID 12514174, 15580310, 18371080]; XRCC6 (HPRD) [PMID 11749722]; YWHAB (BioGRID) [PMID 36736316]; YWHAZ (BioGRID/HPRD) [PMID 15696159]; ZNF219 (IntAct/BioGRID) [PMID 21900206]; ZNF605 (BioGRID) [PMID 21900206].